AUGCAUA
Mus musculus, miEAA, miRBase Seed family mature

microRNAs (2):
- mmu-miR-669h-3p
- mmu-miR-669k-3p
